Disease: primary autosomal recessive microcephaly 22
Species: Homo sapiens
Database: Alliance of Genome Resources disease annotations
Description: A primary autosomal recessive microcephaly that has material basis in homozygous or compound heterozygous mutation in the NCAPD3 gene on chromosome 11q25.
Identifier: DOID:0051033
Synonyms: MCPH22
Parent terms: is a autosomal recessive primary microcephaly
Evidence codes: IAGP association of genotype and phenotype

Associated genes (1):
- NCAPD3 (non-SMC condensin II complex subunit D3): implicated, IAGP
